Organism: Homo sapiens
Source: ENCORI (starBase), predicted sites supported by Argonaute CLIP-seq

Targets (926):
AAGAB, ABL2, ABLIM1, AC009879.3, AC019117.1, AC132217.2, AC231657.3, AC244197.3, ACAD9, ACADM, ACLY, ACSL4, ACVR2B, ADAM9, ADAR, ADCY6, ADGRA2, ADGRL4, AEBP2, AFAP1L1, AFTPH, AGO1, AGO2, AGRN, AGTPBP1,
AHNAK, AHR, AHRR, AK2, AK3, AK5, AKAP12, AKAP9, AKTIP, AL031708.1, ALDH5A1, ALPK3, AMMECR1L, ANAPC1, ANGPTL4, ANK2, ANKRD11, ANKRD44, ANKRD52, ANXA5, AP1AR, AP1S2, AP2M1, APPBP2, ARF3,
ARF6, ARFGEF1, ARFIP2, ARHGAP12, ARHGAP18, ARHGDIA, ARID3A, ARL13B, ARL5B, ARL6IP1, ARPC1A, ARPC4, ARPC5, ARPP19, ARRDC3, ARRDC4, ASH1L, ASNS, ATL1, ATOX1, ATP13A3, ATP2A2, ATP2B1, ATP6AP1, ATP6V1A,
B3GNT2, BACE1, BAG4, BAZ2A, BEND6, BICC1, BICD1, BICD2, BLOC1S5-TXNDC5, BMP2K, BNIP3L, BPNT2, BPTF, BRAF, BRAT1, BRPF3, BTBD3, C11orf24, C11orf58, C17orf58, C1S, C2CD2, CA13, CA2, CACUL1,
CALD1, CALM1, CALU, CAMKK2, CAMSAP2, CAP1, CAPN15, CASC3, CAV2, CAVIN1, CBFA2T3, CBX6, CCDC117, CCDC86, CCN2, CCNI, CCNT1, CCP110, CCT3, CCT6A, CD2AP, CD44, CD69, CDC42EP1, CDIPT,
CDK5R1, CDK6, CDK8, CDS2, CDYL2, CEACAM1, CELF1, CELF2, CELF5, CENPF, CEP85L, CERS2, CFL1, CGGBP1, CHD2, CHRNB2, CHST3, CHTF8, CKAP4, CLDN12, CLDN3, CLPB, CMPK1, CNKSR2, CNN2,
CNNM2, CNP, CNTNAP1, COBLL1, COL1A1, COL21A1, COL4A1, COL5A2, COL6A1, COL6A3, COL8A1, COPS3, COQ9, CORO1C, CPD, CREB3L1, CREB5, CRKL, CSNK1G3, CSRP1, CTDSP2, CTHRC1, CTIF, CTNNA1, CTSB,
CTTNBP2NL, CUL4B, CXCL12, CXCR4, CYB5A, DAG1, DBNL, DCAF13, DCLRE1B, DCUN1D4, DDHD2, DDI2, DDIT4, DDX19A, DDX3X, DDX5, DDX6, DERPC, DHX30, DLST, DNAAF9, DNAJB1, DNAJB14, DNAJC30, DNAJC5,
DNMBP, DOCK3, DOT1L, DST, DSTYK, DUSP1, DUSP5, DUSP7, DYNC1LI2, DYNLT3, E2F3, E2F7, EBF3, EDEM1, EEA1, EEIG2, EFEMP1, EGFR, EHD1, EIF4A1, EIF4A2, EIF4B, ELAPOR1, ELAVL1, ELF3,
ELOVL1, ELOVL7, EMP2, ENO1, ENPP5, ENSA, ENTPD7, ENTR1, EPB41L2, EPB41L5, EPHA4, EPHB4, EPS15, ERG28, ERP29, ESYT1, ETV1, EVI5, EXOC7, EZH2, FADS1, FADS2, FAF2, FAM117A, FAM13A,
FAM168B, FAM193B, FAM3C, FAT3, FBN1, FBN2, FBXL18, FBXL19, FBXO21, FBXO31, FBXO46, FBXW2, FCHSD2, FCSK, FGFR1, FHIP2A, FIGNL2, FJX1, FLCN, FLI1, FLVCR1, FMOD, FMR1, FN1, FNDC3A,
FNDC3B, FOS, FOXC1, FOXK2, FOXP4, FRMD8, FRS2, FST, FTL, FURIN, FUT4, FXR2, FYCO1, G6PC2, GABARAPL1, GALNT1, GANAB, GARNL3, GASK1B, GATA2, GCLC, GDAP1, GDF11, GDI1, GDI2,
GGA2, GIGYF1, GLIPR2, GLS, GLYR1, GNA13, GNAS, GNB4, GNG4, GOLGA3, GOLGB1, GOLM2, GPM6A, GPR107, GPRC5B, GPX1, GPX7, GPX8, GRB10, GRB2, GTF2F1, GXYLT1, GYS1, H2AZ2, HCN2,
HEXIM1, HIC1, HIC2, HIVEP1, HIVEP2, HLF, HMGA2, HMGCR, HMGN1, HOXA9, HOXB8, HOXD1, HPCAL1, HSP90AA1, HYOU1, IDH1, IDS, IGF1R, IGF2, IGF2BP2, IKZF2, IL1R1, IL6ST, ILF2, ILRUN,
INSR, IP6K2, IPO9, IPPK, IRF4, ISG20L2, ITGA3, ITGB8, ITPRIPL2, JAK1, JMJD1C, JPT2, JUN, JUP, KATNAL1, KAZN, KCNB1, KCND3, KCNIP1, KCTD15, KDM2A, KDM5A, KHNYN, KIAA0232, KIAA1549,
KIF18B, KIF1A, KIF21A, KIF3B, KIF3C, KLF10, KLHL42, KMT2A, KMT2C, KMT2E, KPNA6, KRABD5, LARP1, LARP4B, LASP1, LCLAT1, LDB2, LDLR, LDLRAP1, LDOC1, LEMD3, LEPROTL1, LETMD1, LGI3, LHFPL2,
LIMD2, LIN28B, LIN7C, LPAR3, LPGAT1, LPIN2, LPL, LPP, LRATD2, LRIG3, LRP1B, LRRC58, LRRFIP1, LYPLA1, LZTS2, MAEA, MAFG, MAN1A2, MANBAL, MANEA, MAP1A, MAP1B, MAP3K11, MAP3K2, MAP3K3,
MAP3K9, MAPK14, MAPRE1, MARCKS, MAT2B, MAX, MBNL1, MBTD1, MCFD2, MCL1, ME1, MECOM, MED12L, MED8, MEN1, MEST, MET, MEX3A, MGA, MGAT4A, MGAT5, MIER1, MIER3, MIGA1, MKI67,
MKLN1, MLLT1, MOB3A, MOSMO, MREG, MRFAP1, MRPL19, MRPL34, MRPL35, MRPL49, MRRF, MRTFB, MSANTD4, MSH6, MSN, MTA1, MTCL2, MTPN, MTURN, MTX3, MYH9, MYO1B, MYO9B, MYOF, NAA40,
NADK, NCALD, NCEH1, NCOA2, NCOA4, NCOR2, NDUFAB1, NEBL, NEDD4, NEDD9, NELFA, NEMP1, NFAT5, NFIA, NGDN, NID2, NIPA1, NIPA2, NLE1, NLK, NME4, NOTCH2, NPAT, NPEPPS, NPTX1,
NR1D2, NR2F2, NR3C1, NR6A1, NRP1, NSD2, NUP153, ONECUT2, ORC5, OS9, OSBPL11, OTUD5, P3H4, PAFAH1B1, PAIP2, PALLD, PALM2AKAP2, PAM, PANK3, PAPSS2, PARM1, PARVA, PAWR, PCDH10, PCDHGA1,
PCDHGA10, PCDHGA11, PCDHGA12, PCDHGA2, PCDHGA3, PCDHGA4, PCDHGA5, PCDHGA6, PCDHGA7, PCDHGA8, PCDHGA9, PCDHGB1, PCDHGB2, PCDHGB3, PCDHGB4, PCDHGB5, PCDHGB6, PCDHGB7, PCDHGC3, PCDHGC4, PCDHGC5, PCNP, PDCD4, PDCD6-AHRR, PDE2A,
PDE8A, PDK3, PDXP, PEAK1, PEG10, PFDN2, PFKFB2, PFKL, PFN2, PGK1, PGM2L1, PIGO, PIK3C2A, PIK3R3, PIKFYVE, PIP4K2B, PIP5K1C, PITPNB, PKP4, PLEKHA1, PLEKHA8, PLSCR4, PLXNA2, PNMA8A, PNP,
PODXL, POGLUT1, POLH, POLR2A, POU2F1, PPIB, PPM1D, PPM1H, PPME1, PPP1R12C, PPP1R8, PPP2CB, PPP2R1B, PPP2R2D, PPP4R1, PPT1, PRAF2, PRDM1, PRDM6, PRDX6, PREX1, PRKACB, PRKCB, PROSER3, PROX1,
PRTG, PSD3, PSME4, PTBP1, PTBP2, PTBP3, PTGFRN, PTK2, PTMA, PTPMT1, PTPN11, PTPN3, PTPN4, PTPRD, PTPRE, PTPRK, PTPRZ1, PURB, PXDN, QKI, RAB22A, RAB30, RAB34, RAB39B, RAB3C,
RAB40C, RAB5C, RAB6A, RAB9A, RAC1, RAI14, RALGAPB, RANBP2, RANBP6, RAPH1, RARG, RBIS, RBM15B, RBM26, RBM39, RBM4B, RBMS1, RBMX, RBPJ, RCE1, RDH10, RETREG1, RFFL, RFTN1, RFWD3,
RGS3, RHEB, RHOA, RIC1, RICTOR, RIMOC1, RIMS2, RMI2, RMND5A, RND3, RNF38, RNF4, RNF44, RO60, ROBO1, RPL13A, RPS6KA3, RRP15, RSRP1, S1PR2, S1PR3, SACM1L, SCARB2, SCG2, SCN2B,
SCOC, SCP2, SDC1, SEC61B, SEC62, SELENOF, SELENOI, SELENOT, SENP1, SENP3-EIF4A1, SENP5, SEPTIN11, SEPTIN7, SEPTIN8, SEPTIN9, SERBP1, SERPIND1, SERPINH1, SESN3, SF3A3, SF3B1, SF3B4, SFPQ, SFXN5, SGCB,
SGK1, SGPL1, SGTB, SH3GL1, SH3GL2, SH3GL3, SH3PXD2B, SHISA5, SIPA1L3, SLC12A5, SLC16A6, SLC23A2, SLC25A36, SLC25A39, SLC25A42, SLC26A2, SLC2A13, SLC30A9, SLC31A2, SLC35E1, SLC35F5, SLC35F6, SLC38A2, SLC39A6, SLC39A8,
SLC5A3, SLC6A1, SLC6A6, SLC7A2, SMAD1, SMAD5, SMAP2, SMARCA2, SMARCD1, SMC6, SMCHD1, SMCR8, SMIM14, SMURF2, SNAP25, SNRK, SNRNP200, SNX1, SNX27, SNX30, SORBS3, SOX4, SP1, SP3, SPAG5,
SPOCK1, SPOPL, SPRED2, SPRTN, SPTBN1, SPTLC1, SRPK1, SRRM4, SRSF10, SRSF3, SRSF6, STAU2, STC1, STIMATE, STK35, STK4, STMN4, STOM, SUDS3, SULF1, SUMO1, SUMO4, SUPT16H, SURF4, SV2A,
SYAP1, SYNE3, SYNGR3, SYNRG, SYT1, TAF1C, TAGLN2, TAOK1, TAX1BP1, TBC1D4, TBK1, TBL1X, TBPL1, TEAD1, TEDC2, TENT2, TENT5A, TET2, TFG, TGFBR1, TGIF2, TGOLN2, THBS2, THRAP3, THUMPD3,
TIMM50, TIPARP, TM4SF1, TM9SF3, TMBIM6, TMEM123, TMEM129, TMEM138, TMEM158, TMEM167A, TMEM245, TMEM33, TMEM87B, TMEM8B, TNFRSF10B, TNFRSF10D, TNRC6A, TNRC6B, TNRC6C, TOR1AIP2, TPBG, TPD52, TPM3, TPM4, TPRN,
TRAM2, TRIM14, TRIM23, TRIM33, TRIM35, TRIM56, TRIQK, TRMT6, TSPAN14, TTC3, TTLL7, TTN, TTPAL, TTYH3, TULP4, TXLNA, TXNDC5, U2AF1, UAP1, UBA2, UBE2D2, UBE2E2, UBE2K, UBE2Q1, UBE2Z,
UBFD1, UBN2, UBQLN1, UBR7, UBTD1, UBTD2, UBXN7, UGGT1, UNC119B, UNC13A, UNC80, UNKL, UQCRB, USP22, USP38, USP42, USP9X, VAMP2, VANGL1, VAPB, VDAC3, VIRMA, VPS54, VXN, WASF2,
WBP2, WDR82, WIPF2, WLS, WNT5A, WTAP, XPO1, YES1, YIPF4, YPEL2, YRDC, YTHDF3, Z83844.2, ZBED6, ZBTB10, ZBTB16, ZBTB35, ZBTB38, ZBTB7B, ZBTB8A, ZC3H11A, ZC3H12C, ZC3H14, ZC3H7A, ZCCHC3,
ZDHHC17, ZFHX2, ZFHX3, ZFP28, ZFYVE9, ZHX3, ZKSCAN1, ZNF146, ZNF207, ZNF217, ZNF236, ZNF260, ZNF263, ZNF264, ZNF320, ZNF322, ZNF365, ZNF385A, ZNF441, ZNF445, ZNF638, ZNF710, ZNF721, ZNF81, ZNHIT1,
ZNRF3

microRNA: hsa-miR-133b
